ZNF500 (zinc finger protein 500)
Homo sapiens, ChEA3 tissue library, fibroblast

Content: genes co-expressed with the factor in samples of this tissue

Co-expressed genes (300):
ANKRD30B, NCKAP1L, SLC28A2, EFCAB12, GTF2IRD2, TSPAN10, DDX25, MARCKSL1P2, OR51E2, ZNF90P3, E2F3P2, SLC24A4, ZNF835, SPIB, TMEM120B, ZNF781, GPR137C, PCDHGB8P, ADGRD2, LAIR1, DACT3, ARGFXP1, ODAD1, CCDC24, H4C1,
NPHP1, LASP1NB, AZU1, SHF, U91328.2, ZNF556, CD6, MRPS17P1, NUGGC, ZGLP1, TUBD1, DNAL1, TTI2, VENTX, H2BC3, ZFR2, C20orf144, ATG16L2, CTD-2369P2.10, SULT1C2, SLC11A1, C5AR2, GPR4, SLC1A6, AC098614.2,
LGR6, ACSF2, ADGRF1, ZNF3, ST8SIA1, ODAPH, ACOXL, ARGFX, HEMK1, ATP5PD, KY, CCL16, NOX5, PSPN, DAND5, RP11-566K19.12, H4C13, LNX2, H2AC12, XYLT2, DDX19A, PGPEP1, OSBPL10, ZNF8, ISCA1,
ZNF383, PEX26, NPAP1P3, TCF23, SEC22A, CHAF1B, ICA1L, OR7D2, S1PR3, RP11-229P13.2, SLC16A10, TMEM266, H4C16, AMT, PLCD4, ZNF277, WDR31, H2AC7, ELAPOR1, AL354828.1, RAB37, CATSPERG, ZNF382, KIAA0586, PLA2G4D,
H4C2, H2BC2P, ZSCAN5A, IGSF6, AC111200.2, H4C15, ING1, H4C9, PKD1L2, ZNF623, PTCH2, RTCA, ANGPT2, VTI1A, DAGLB, RPS6KA5, KLHL2, SIAE, GREB1, TMEM130, ALDH8A1, ANKRD62, ZBTB8B, EHMT1, KCNMB4,
CNKSR3, KIR2DL2, H2BC20P, MIGA1, BAGE2, SCAND2P, YEATS2, H4C11, HAMP, H2AC15, DPP9, KIF6, MAPK12, H3C13, PRRG4, H4C8, RP11-231P20.6, CIITA, AC011515.2, H3P4, RP11-570L14.1, ZNF674, BRIX1, NMNAT1, SLC29A4,
PTCH1, GSTO2, TAF8, BORCS8, CCL28, TXK, INPP5B, H2AC4, C3orf70, RP11-473P24.2, NEK4, AC002314.4, CLDN16, DRC8, H2BC11, ZBTB25, RP11-354K4.1, C2orf81, ANKZF1, FBXO48, H4C5, INMT, PRMT7, BLTP3A, TOR3A,
KIR3DX1, HS3ST2, IKZF3, ZNF844, EMP2, TMEM107, NOTCH4, AKIP1, OAZ3, FKRP, VPS50, H2BC15, RP11-1217F2.9, CA5A, MS4A2, ORAI2, PLIN5, CNR2, MAP3K11, MPV17L, ANKRD13D, USE1, DNAI4, SLC15A1, ZNF321P,
AP1M1, KIN, PGBD4, POMZP3, ZNF638, CYP1A2, SPATA32, SGSM2, CDY3P, PRNT, CACNG8, DBP, RIMBP3, TSLIG3C, GGT6, CDC5L, ZNF891, ZSWIM1, RBMY2EP, MCF2L2, TSPY6P, ZNF793, RDH13, GNPTAB, H2AC21,
MYH7B, NPFFR1, RP11-497H16.5, NLRP8, PRKN, RP11-333E13.4, CPT2, D2HGDH, ANKS1B, INTS10, ATP7A, NDUFS7, GSTT1, TTC7B, RP11-358N4.3, FAM227A, GTF3C5, ADGRE2, SYAP1, NIBAN3, H2BC17, CEP43, ASRGL1, NKAP, ZNF506,
CCDC30, SAMD13, AC110926.4, ZNF785, GMFG, PCDHA4, MPZL3, SERAC1, GOLGA8R, RASGRP3, SLFN12L, OR2T2, GSG1L2, ABHD1, SLC25A45, ZNF587, LILRA5, RP11-307A17.2, TLCD2, CELF4, CD84, ENPP7P8, EPHA3, HMOX2, MANSC1,
SLC5A5, TCF7L1, CDK19, PTGIR, MATCAP2, PAAF1, SLC51A, HINFP, OPRK1, ZNF70, ZNF665, AC016712.1, SCLY, SRARP, ASB18, ZNF333, H4C6, TEDDM1, CHST12, TRIM73, CCL22, KLRD1, GRAMD4P5, HAUS5, YWHAEP7
